Organism: Rattus norvegicus
Source: Rat Genome Database disease ontology annotations
Evidence codes: ISO sequence orthology

Genes annotated directly (2):
- Cyba (cytochrome b-245 alpha chain): ISO PMID:18422995
- G6pd (glucose-6-phosphate dehydrogenase): ISO from CTD PMID:4125296

Further genes annotated to more specific terms (51):
- Nod2 (nucleotide-binding oligomerization domain containing 2)
- Sh2d1a (SH2 domain containing 1A)
- Il6r (interleukin 6 receptor)
- Stxbp2 (syntaxin binding protein 2)
- Zfp341 (zinc finger protein 341)
- Mefv (MEFV innate immunity regulator, pyrin)
- Nlrp3 (NLR family, pyrin domain containing 3)
- Mvk (mevalonate kinase)
- Tlr5 (toll-like receptor 5)
- Ap3b1 (adaptor related protein complex 3 subunit beta 1)
- Rag2 (recombination activating 2)
- Il6st (interleukin 6 cytokine family signal transducer)
- Nlrc4 (NLR family, CARD domain containing 4)
- Rab27a (RAB27A, member RAS oncogene family)
- Il36rn (interleukin 36 receptor antagonist)
- Hmgcr (3-hydroxy-3-methylglutaryl-CoA reductase)
- Tyk2 (tyrosine kinase 2)
- Slc7a7 (solute carrier family 7 member 7)
- Stat3 (signal transducer and activator of transcription 3)
- Tnfrsf1a (TNF receptor superfamily member 1A)
- Cd27 (CD27 molecule)
- Rbpj (recombination signal binding protein for immunoglobulin kappa J region)
- Rag1 (recombination activating 1)
- Cybb (cytochrome b-245 beta chain)
- Ifng (interferon gamma)
- Stx11 (syntaxin 11)
- Sgsh (N-sulfoglucosamine sulfohydrolase)
- Itk (IL2-inducible T-cell kinase)
- Stat6 (signal transducer and activator of transcription 6)
- Rnf157 (ring finger protein 157)
- Psmb8 (proteasome 20S subunit beta 8)
- Sting1 (stimulator of interferon response cGAMP interactor 1)
- Lpin2 (lipin 2)
- Lyst (lysosomal trafficking regulator)
- Nlrp12 (NLR family, pyrin domain containing 12)
- Elane (elastase, neutrophil expressed)
- Otc (ornithine transcarbamylase)
- Cybc1 (cytochrome b-245 chaperone 1)
- Unc13d (unc-13 homolog D)
- Ncf4 (neutrophil cytosolic factor 4)
- Prf1 (perforin 1)
- Xiap (X-linked inhibitor of apoptosis)
- Pstpip1 (proline-serine-threonine phosphatase-interacting protein 1)
- Smchd1 (structural maintenance of chromosomes flexible hinge domain containing 1)
- Ncf1 (neutrophil cytosolic factor 1)
- Il1rn (interleukin 1 receptor antagonist)
- Rsph9 (radial spoke head component 9)
- Dock8 (dedicator of cytokinesis 8)
- Card14 (caspase recruitment domain family, member 14)
- Tlr9 (toll-like receptor 9)
- Ncf2 (neutrophil cytosolic factor 2)

Disease: phagocyte bactericidal dysfunction
A primary immunodeficiency disease where phagocytes have a diminished ability to fight bacterial infection.
Identifier: DOID:3262
Synonyms: phagocyte bactericidal dysfunctions; phagocytic dysfunction
Parent terms: is a primary immunodeficiency disease; is a leukocyte disease
Child terms with annotated genes: hyper IgE syndrome (8); immunodeficiency 34 (1); Chediak-Higashi syndrome (30); chronic granulomatous disease (16)
